GO term: scavenger receptor binding
Species: Caenorhabditis elegans
Database: Gene Ontology annotations
Description: Binding to scavenger receptors, a family of proteins that are expressed on myeloid cells and are involved in the uptake of effete cellular components and foreign particles.
Identifier: GO:0005124
Parent terms: is a signaling receptor binding
Aspect: molecular function
Evidence codes: IPI physical interaction

Genes annotated directly (2):
- ced-6 (Cell death protein 6): enables, IPI with ced-1 PMID:11729193
- ttr-52 (Transthyretin-like protein 52): enables, IPI with ced-1 PMID:20526330; IPI with ced-1 PMID:22713871
